axonogenesis
Homo sapiens, Harmonizome dataset GO Biological Process Annotations 2025

De novo generation of a long process of a neuron, that carries efferent (outgoing) action potentials from the cell body towards target cells. Refers to the morphogenesis or creation of shape or form of the developing axon. (Gene Ontology, GO_0007409)

Link: http://amigo.geneontology.org/amigo/term/GO:0007409
Set type: biological process
Association: gene-biological process associations from curated gene annotations
Measurement: association by literature curation

Genes (201):
ACTBL2, ACTG1, ACTL8, ADGRB1, AFG3L2, ANK3, ANOS1, APBB1, APLP1, APLP2, APP, ARHGAP35, ARHGEF25, ARHGEF40, ARHGEF7, AUTS2, B4GALT5, B4GALT6, BAIAP2, BCL11B, BDNF, BOC, BRSK1, BRSK2, BSG,
C9orf72, CDK5, CDK5R1, CDK5R2, CNTN1, CNTN2, CNTN4, CNTN5, CNTN6, CTNNA2, CXCL12, CYFIP1, CYFIP2, DAG1, DCC, DCLK1, DOCK7, DPYSL5, DRAXIN, DRD2, DSCAM, DSCAML1, EFNA1, EFNA2, EFNA3,
EFNA4, EFNA5, EFNB1, EFNB2, EFNB3, EMB, ENAH, EPHA10, EPHA3, EPHA4, EPHA5, EPHA6, EPHA7, EPHA8, EPHB1, EPHB2, EPHB3, EPHB6, EVL, FEZ2, FGFR2, FYN, GLI2, IGSF9, ISL1,
ISL2, KALRN, KIAA1755, KIF5A, KIF5B, KIF5C, KIFC2, KLF7, L1CAM, LGI1, LGR6, LLGL1, LYPLA2, LZTS1, MAP1B, MAP1S, METAP1, MYCBP2, MYPN, NEFH, NEO1, NEXN, NFASC, NLGN3, NOTCH1,
NOTCH2, NOTCH3, NPTN, NRCAM, NRP1, NRP2, NRXN1, NRXN3, NTN3, NTN4, NTNG2, OPHN1, OTX2, PALLD, PARD3, PARD6B, PAX2, PLA2G10, PLEKHG4, PLEKHG4B, PLPPR4, PLXNA3, PLXNA4, POTEE, POTEF,
POTEI, POTEJ, POU4F1, POU4F2, PPP3CB, PRKCQ, PTEN, PTK2, PTPRH, PTPRJ, PTPRU, RAB10, RAB3A, RAB8A, RELN, RET, RIPK2, ROBO2, ROBO3, ROBO4, RPS6KA5, RYK, S100A6, S100B, SCN1B,
SEMA3A, SEMA3B, SEMA3C, SEMA3D, SEMA3E, SEMA3F, SEMA3G, SEMA4A, SEMA4B, SEMA4C, SEMA4D, SEMA4F, SEMA4G, SEMA5A, SEMA5B, SEMA6A, SEMA6B, SEMA6C, SEMA6D, SEMA7A, SHH, SHTN1, SIAH1, SLC9A7, SLIT2,
SLIT3, SLITRK1, SLITRK2, SLITRK3, SLITRK4, SLITRK5, SLITRK6, SOS1, SPG11, SPTBN4, SSNA1, TAOK2, TNR, TRIM46, TRIO, TUBB3, ULK1, ULK2, UNC5C, UNC5D, USP33, USP9X, VASP, WNT5A, WNT7A,
ZDHHC17
